CONOTRUNCAL ANOMALY FACE SYNDROME
Homo sapiens, DisGeNET, curated associations

UMLS: C0795907
Class: Disease or Syndrome

Associated genes (16):
- TBX1 (T-box transcription factor 1): score 0.51; CTD, ORPHANET; 4 papers
- COMT (catechol-O-methyltransferase): score 0.50; CTD, ORPHANET; 1 papers
- DGCR8 (DGCR8 microprocessor complex subunit): score 0.31; CTD; 0 papers
- ARVCF (ARVCF delta catenin family member): score 0.30; ORPHANET; 0 papers
- CRKL (CRK like proto-oncogene, adaptor protein): score 0.30; CTD; 1 papers
- DGCR (DiGeorge syndrome chromosome region): score 0.30; CTD; 0 papers
- FGF8 (fibroblast growth factor 8): score 0.30; CTD; 1 papers
- GP1BB (glycoprotein Ib platelet subunit beta): score 0.30; ORPHANET; 0 papers
- RREB1 (ras responsive element binding protein 1): score 0.30; ORPHANET; 1 papers
- HIRA (histone cell cycle regulator): score 0.30; ORPHANET; 1 papers
- UFD1 (ubiquitin recognition factor in ER associated degradation 1): score 0.30; ORPHANET; 0 papers
- DGCR6 (DiGeorge syndrome critical region gene 6): score 0.30; CTD; 0 papers
- ESS2 (ess-2 spliceosome associated protein): score 0.30; CTD; 0 papers
- SEC24C (SEC24 homolog C, COPII component): score 0.30; ORPHANET; 1 papers
- DGCR2 (DiGeorge syndrome critical region gene 2): score 0.30; CTD; 0 papers
- JMJD1C (jumonji domain containing 1C): score 0.30; ORPHANET; 1 papers
